# regulation of actin nucleation

Organism: Homo sapiens
Source: Harmonizome dataset GO Biological Process Annotations 2023
Set type: biological process
Association: gene-biological process associations from curated gene annotations
Measurement: association by literature curation

Any process that modulates the frequency, rate or extent of actin nucleation, the initial step in the formation of an actin filament in which actin monomers combine to form a new filament. (Gene Ontology, GO_0051125)

Genes (25):
- RNH1 (ribonuclease/angiogenin inhibitor 1)
- CARMIL1 (capping protein regulator and myosin 1 linker 1)
- WASHC4 (WASH complex subunit 4)
- WASH2P (WASP family homolog 2, pseudogene)
- WASH3P (WASP family homolog 3, pseudogene)
- SCIN (scinderin)
- WASHC3 (WASH complex subunit 3)
- ARPIN (actin related protein 2/3 complex inhibitor)
- WASHC2A (WASH complex subunit 2A)
- CORO1A (coronin 1A)
- ARFIP2 (ARF interacting protein 2)
- WASH4P (WASP family homolog 4, pseudogene)
- CARMIL2 (capping protein regulator and myosin 1 linker 2)
- WASH6P (WASP family homolog 6, pseudogene)
- ARF1 (ARF GTPase 1)
- WASHC2C (WASH complex subunit 2C)
- CORO1B (coronin 1B)
- PICK1 (protein interacting with PRKCA 1)
- VIL1 (villin 1)
- WASHC1 (WASH complex subunit 1)
- CARMIL3 (capping protein regulator and myosin 1 linker 3)
- WHAMM (WASP homolog associated with actin, golgi membranes and microtubules)
- WASHC5 (WASH complex subunit 5)
- ARFIP1 (ARF interacting protein 1)
- GSN (gelsolin)

Link: http://amigo.geneontology.org/amigo/term/GO_0051125
